# negative regulation of cellular respiration

Organism: Mus musculus
Source: Gene Ontology annotations
Aspect: biological process
Evidence codes: IBA biological aspect of ancestor; IEA electronic annotation; ISO sequence orthology; ISS sequence or structural similarity

Any process that stops, prevents or reduces the frequency, rate or extent of cellular respiration.

Genes annotated directly (2):
- Etfrf1 (electron transfer flavoprotein regulatory factor 1): involved in, IBA
- Trap1 (TNF receptor-associated protein 1): involved in, ISS; IEA; ISO

Further genes annotated to more specific terms (10):
Actn3, Apoc3, Coxfa4l2, Dnajc15, Fmc1, Mlxipl, Pde2a, Ppif, Rhoa, Tnf

Identifier: GO:1901856
Synonyms: down regulation of cellular respiration; down regulation of oxidative metabolic process; down regulation of oxidative metabolism; down-regulation of cellular respiration; down-regulation of oxidative metabolic process; down-regulation of oxidative metabolism
Parent terms: is a negative regulation of metabolic process; is a regulation of cellular respiration
Regulates: negatively regulates cellular respiration
Child terms with annotated genes: negative regulation of oxidative phosphorylation (11)
